# proteasome regulatory particle, base subcomplex

Organism: Candida albicans SC5314
Source: Gene Ontology annotations
Aspect: cellular component
Evidence codes: IBA biological aspect of ancestor

The subcomplex of the proteasome regulatory particle that directly associates with the proteasome core complex.

Genes annotated directly: part of, IBA (9):
- PR26 (proteasome regulatory particle base subunit)
- RPN1 (proteasome regulatory particle base subunit)
- RPN10 (proteasome regulatory particle base subunit)
- RPN2 (proteasome regulatory particle base subunit)
- RPT1 (proteasome regulatory particle base subunit)
- RPT2 (proteasome regulatory particle base subunit)
- RPT4 (proteasome regulatory particle base subunit)
- RPT5 (proteasome regulatory particle base subunit)
- RPT6 (proteasome regulatory particle base subunit)

Identifier: GO:0008540
Parent terms: is a protein-containing complex; part of proteasome regulatory particle
